C11orf74
Homo sapiens, miEAA, NPInter mature

microRNAs (13):
- hsa-miR-122-3p
- hsa-miR-142-3p
- hsa-miR-1827
- hsa-miR-3137
- hsa-miR-3157-5p
- hsa-miR-3160-3p
- hsa-miR-34b-3p
- hsa-miR-4300
- hsa-miR-449c-3p
- hsa-miR-583
- hsa-miR-660-5p
- hsa-miR-875-3p
- hsa-miR-920
